Organism: Gallus gallus
Source: Gene Ontology annotations
Aspect: biological process
Evidence codes: IBA biological aspect of ancestor; IEA electronic annotation

Genes annotated directly (2):
- ASPA (aspartoacylase): involved in, IEA
- GOT1 (glutamic-oxaloacetic transaminase 1): involved in, IBA

GO term: L-aspartate biosynthetic process
The chemical reactions and pathways resulting in the formation of aspartate, the anion derived from aspartic acid, 2-aminobutanedioic acid.
Identifier: GO:0006532
Synonyms: aspartate anabolism; aspartate biosynthesis; aspartate formation; aspartate synthesis
Parent terms: is a aspartate metabolic process; is a aspartate family amino acid biosynthetic process; is a dicarboxylic acid biosynthetic process
